Organism: Drosophila melanogaster
Source: Gene Ontology annotations
Aspect: biological process
Evidence codes: IBA biological aspect of ancestor; IEA electronic annotation; ISS sequence or structural similarity

Genes annotated directly (4):
- CG30392 (uncharacterized protein): involved in, IEA; IBA
- CG6299 (uncharacterized protein): involved in, IEA; IBA
- Vps13 (Vacuolar protein sorting 13): involved in, IBA
- Vps13D (Vacuolar protein sorting 13D): involved in, IBA

Genes annotated directly: involved in, IEA (9):
- vib (vibrator)
- CG32407 (uncharacterized protein)
- CG32485 (uncharacterized protein)
- rdgBbeta (rdgBbeta)
- rdgB (retinal degeneration B)
- Orp8 (Oxysterol-binding protein-related protein 8)
- CG13893 (uncharacterized protein)
- cert (ceramide transfer protein)
- IPIP (Inositol phosphatase interacting protein)

Genes annotated directly: involved in, ISS (15):
- CG10300 (uncharacterized protein)
- CG3823 (uncharacterized protein)
- CG3091 (uncharacterized protein)
- CG10301 (uncharacterized protein)
- CG2663 (uncharacterized protein)
- CG1902 (uncharacterized protein)
- CG30339 (uncharacterized protein)
- CG33966 (uncharacterized protein)
- CG10026 (uncharacterized protein)
- CG33514 (uncharacterized protein)
- CG31636 (uncharacterized protein)
- CG33965 (uncharacterized protein)
- CG12926 (uncharacterized protein)
- CG3191 (uncharacterized protein)
- CG10237 (uncharacterized protein)

Further genes annotated to more specific terms (1):
slmo

GO term: intermembrane lipid transfer
The transport of lipids between membranes in which a lipid molecule is transported through an aqueous phase from the outer leaflet of a donor membrane to the outer leaflet of an acceptor membrane. This process does not require metabolic energy and can be either spontaneous or mediated by lipid transfer proteins (LTPs).
Identifier: GO:0120009
Parent terms: is a lipid transport; is a membrane organization
Child terms with annotated genes: intermembrane phospholipid transfer (1)
